# negative regulation of TORC1 signaling

Organism: Homo sapiens
Source: Harmonizome dataset GO Biological Process Annotations 2025
Set type: biological process
Association: gene-biological process associations from curated gene annotations
Measurement: association by literature curation

Genes (50):
AKT1S1, ATM, ATXN3, ATXN3L, CASTOR1, CASTOR2, DEPDC5, DEPTOR, ITFG2, KICS2, KPTN, MAPK3, MIOS, NLK, NPC1, NPRL2, NPRL3, OTUD7B, PELI1, PRKAA1, PRKAA2, PRKACB, PRKCA, RNF152, RNF167,
SAMTOR, SAR1A, SAR1B, SEC13, SEH1L, SESN1, SESN2, SESN3, SPAAR, STK11, SZT2, TBC1D7, TBK1, TSC1, TSC2, UBE2D1, UBE2N, UBE2W, UBE3A, USP7, VHL, WDR24, WDR59, YWHAG, YWHAZ

Link: http://amigo.geneontology.org/amigo/term/GO:1904262
